Organism: Caenorhabditis elegans
Source: WormEnrichr library GO Biological Process AutoRIF Predicted zscore
Set type: genes predicted for the term from their co-expression with genes already linked to it

Genes (200):
ain-1, arf-1, arx-6, ash-2, atf-6, atp-4, atz-1, B0286.1, bath-38, bath-9, baz-2, bet-2, bli-5, C05C8.5, C05D9.7, C06A6.2, C06E1.1, C08B11.9, C08F1.10, C09E7.4, C16B8.4, C16H3.3, C17H11.6, C33D9.6, C35E7.5,
C39B5.2, C40A11.2, C40A11.3, C40A11.4, C40A11.6, C42D4.18, C56E6.2, cap-1, casc-3, cec-1, ced-10, ceh-13, ceh-16, ceh-20, ceh-86, cey-1, chdp-1, copz-1, cox-5A, cst-1, cTel55X.1, cwn-2, cyd-1, dnj-14, dpy-27,
dsh-1, E02D9.1, EEED8.15, EEED8.2, efhd-1, efl-3, ekl-4, elof-1, epc-1, epn-1, ergi-3, exc-4, eya-1, F07H5.13, F09C8.2, F13C5.2, F20C5.6, F28B4.4, F33E2.5, F35D2.3, F43G6.4, F48F7.6, F52D10.2, F52G3.1, F53B3.5,
F53G2.1, F54D5.5, F54E7.9, F57G12.1, F58H1.5, F59C12.3, fbxb-88, fbxc-51, fkb-1, flcn-1, flh-2, flwr-1, fox-1, glb-26, gldi-4, gna-1, goa-1, hel-1, hil-2, hil-3, his-24, his-72, hlh-14, hlh-2, hmg-1.1,
hmg-1.2, hmg-11, htz-1, ife-4, igcm-3, inx-2, inx-3, irx-1, K04B12.2, K04G7.1, K10D6.4, kal-1, let-19, let-381, let-60, let-607, lido-9, lin-26, lin-40, lin-66, lmp-1, lnp-1, lsm-3, lsy-2, lsy-22,
M03D4.4, maea-1, mag-1, mbk-2, mdt-18, mig-13, mig-2, mnp-1, nfyb-1, nhj-1, nova-1, nra-3, nuaf-6, pab-2, pat-9, pbrm-1, pix-1, pptr-1, pqn-21, pqn-53, R02D5.1, R10E4.1, R11G1.7, R148.5, rnf-121,
sam-4, sdn-1, selt-1.1, set-33, sex-1, skr-21, smut-1, snfc-5, snr-1, somi-1, sox-2, srlf-15, sto-1, sucl-1, sys-1, syx-3, T02E9.5, T03F1.6, T07A9.15, T09B4.5, T20F10.8, T22B7.4, T23C6.4, T23F11.4, T24B8.3,
T28C6.10, T28D9.1, T28F4.1, tcl-2, top-1, trx-2, tsp-9, unc-120, unc-62, vab-23, W04A8.4, W09G3.8, Y119C1B.10, Y17G9B.2, Y39A1A.3, Y43F8C.7, Y48G1C.12, Y49A10A.2, Y49F6C.2, Y54E10BL.3, Y54G11A.9, Y69A2AR.28, Y69H2.1, Y82E9BR.17, ZK484.3

Gene list: negative regulation of organelle assembly (GO:1902116)
